GO term: interleukin-18 receptor binding
Species: Sus scrofa
Database: Gene Ontology annotations
Description: Binding to an interleukin-18 receptor.
Identifier: GO:0045515
Parent terms: is a cytokine receptor binding
Aspect: molecular function
Evidence codes: IEA electronic annotation; ISS sequence or structural similarity

Genes annotated directly (1):
- IL18 (interleukin 18): enables, IEA; ISS
